Organism: Homo sapiens
Source: miEAA, NPInter mature

microRNAs (22):
- hsa-miR-1827
- hsa-miR-221-3p
- hsa-miR-3173-3p
- hsa-miR-1224-3p
- hsa-miR-583
- hsa-miR-3197
- hsa-miR-1301-3p
- hsa-miR-619-3p
- hsa-miR-107
- hsa-miR-196b-3p
- hsa-miR-98-5p
- hsa-miR-1184
- hsa-miR-4266
- hsa-miR-3065-3p
- hsa-miR-103a-2-5p
- hsa-miR-100-3p
- hsa-miR-203a-3p
- hsa-miR-942-5p
- hsa-miR-526b-3p
- hsa-miR-335-3p
- hsa-miR-3166
- hsa-miR-596

microRNA set: FAM120B
